# MIOS

Organism: Homo sapiens
Source: miEAA, NPInter precursor

microRNAs (4):
hsa-mir-411 hsa-mir-196a-2 hsa-mir-98 hsa-mir-30c-1
